negative regulation of interleukin-18 production (GO:0032701)
Homo sapiens, miEAA, GO Annotations mature

microRNAs (2):
hsa-miR-411-5p, hsa-miR-197-3p
